Organism: Homo sapiens
Source: miEAA, NPInter mature

microRNAs (23):
hsa-miR-217-5p, hsa-miR-509-3-5p, hsa-miR-23a-3p, hsa-miR-191-3p, hsa-miR-509-3p, hsa-miR-1244, hsa-miR-376a-3p, hsa-miR-331-3p, hsa-miR-500a-3p, hsa-miR-605-5p, hsa-miR-130a-3p, hsa-miR-374a-3p, hsa-miR-582-3p, hsa-miR-26a-2-3p, hsa-miR-3130-3p, hsa-miR-548k, hsa-miR-1278, hsa-miR-126-3p, hsa-miR-23b-3p, hsa-miR-622, hsa-miR-183-3p, hsa-miR-2113, hsa-miR-28-3p

microRNA set: LIN54
